PHF20L1 (PHD finger protein 20 like 1)
Homo sapiens, ChIP-Atlas target genes

Method: ChIP-seq peaks within 1 kb of the transcription start site, averaged over public experiments; at most 1,000 genes are listed

Genes ranked by mean peak score (2):
- ZEB1 (zinc finger E-box binding homeobox 1)
- GATA2 (GATA binding protein 2)
